Disease: abdominal obesity-metabolic syndrome 4
Species: Homo sapiens
Database: Alliance of Genome Resources disease annotations
Description: An abdominal obesity-metabolic syndrome that is characterized by obesity, hypertension, and early-onset coronary artery disease and that has material basis in heterozygous mutation in the CELA2A gene on chromosome 1p36.
Identifier: DOID:0080945
Synonyms: AOMS4
Parent terms: is a abdominal obesity-metabolic syndrome
Evidence codes: IAGP association of genotype and phenotype

Associated genes (1):
- CELA2A (chymotrypsin like elastase 2A): implicated, IAGP
